# HCG11 (HLA complex group 11)

Organism: Homo sapiens
Source: LncTarD

Positively regulated targets (13):
- APOM (apolipoprotein M): Laryngeal carcinoma, ceRNA(miR-4469), cancer progression(+); PMID 32271435
- BRMS1 (BRMS1 transcriptional repressor and anoikis regulator): Gastric cancer, ceRNA(miR-942-5p), cell proliferation(-);cell migration(-);cell invasion(-); PMID 34054958
- CDKN1B (cyclin dependent kinase inhibitor 1B): Osteosarcoma, interact with protein, cell growth(+); PMID 34518440
- CPEB3 (cytoplasmic polyadenylation element binding protein 3): Malignant glioma, ceRNA(miR-496), cell proliferation(+);cell cycle(+);apoptosis process(-); PMID 31310044
- FOXF1 (forkhead box F1): Atherosclerosis, ceRNA(miR-144-3p), cell proliferation(+);apoptosis process(-); PMID 33008472
- GFI1 (growth factor independent 1 transcriptional repressor): Cervical cancer, ceRNA(miR-942-5p), cell proliferation(-);cell migration(-);cell invasion(-); PMID 32794340
- IGF2BP2 (insulin like growth factor 2 mRNA binding protein 2): Lung adenocarcinoma, transcriptional regulation, cancer progression(-); PMID 34624573
- LATS1 (large tumor suppressor kinase 1): Lung adenocarcinoma, transcriptional regulation, tumor growth(-);cancer progression(-); PMID 34624573
- MDM2 (MDM2 proto-oncogene): Pancreatic carcinoma, ceRNA(miR-579-3p), cell growth(+);cell invasion(+);apoptosis process(-); PMID 34230221
- MTA3 (metastasis associated 1 family member 3): Malignant glioma, ceRNA(miR-4425), cell growth(-); PMID 30706982
- PBX3 (PBX homeobox 3): Ovarian cancer, ceRNA(miR-144-3p), cell viability(+); PMID 33215418
- PDK4 (pyruvate dehydrogenase kinase 4): Colon cancer, ceRNA(miR-144-3p), chemosensitivity(-); PMID 34542064
- PKP2 (plakophilin 2): Osteosarcoma, ceRNA(miR-1245b-5p), cell proliferation(+);cell migration(+);cell invasion(+);apoptosis process(-); PMID 34949159

Negatively regulated targets (1):
- SOCS5 (suppressor of cytokine signaling 5): Non-small cell lung cancer, ceRNA(miR-522-3p), cell viability(-);cell migration(-);cell invasion(-);tumorigenesis(-); PMID 32844573

Targets, other relation (1):
- IGF2BP1 (insulin like growth factor 2 mRNA binding protein 1): Hepatocellular carcinoma, interact with protein, apoptosis process(-); PMID 28677801
